# Akt inhibitor VIII

Organism: Homo sapiens
Source: Probes & Drugs

Targets (4):
- AKT3 (AKT serine/threonine kinase 3): allosteric modulator; biochemical pActivity 5.67
- AKT1 (AKT serine/threonine kinase 1): allosteric modulator; biochemical pActivity 7.24; cellular pActivity 6.61
- RUVBL1 (RuvB like AAA ATPase 1): biochemical pActivity 4.62
- AKT2 (AKT serine/threonine kinase 2): allosteric modulator; biochemical pActivity 6.68; cellular pActivity 5.86
